Organism: Homo sapiens
Source: Harmonizome dataset HPO Gene-Disease Associations
Set type: phenotype
Association: gene-phenotype associations by mapping disease genes to disease phenotypes
Measurement: association by data aggregation

Genes (1381):
B4GALT1, PDP1, ARX, EIF2B4, TBC1D20, BICD2, RUNX2, KIAA0319L, PRNP, RANBP2, GDF3, POU1F1, ISCU, NSDHL, BANF1, ADGRG1, ATP1A3, LORICRIN, GHR, CRPPA, CCDC78, PAX8, ALDOA, SPEG, ASNS,
ERCC1, PDSS2, LAMB2, SERPINA6, MYH14, PLOD2, AMER1, ERBB4, YARS2, MED12, RNASEH2C, ASCL1, TSC2, ERCC4, VPS13B, PHGDH, MYOT, TBX4, SGCE, TTN, DLAT, GAMT, FGF10, GLRB, KANSL1,
TBCE, PCCB, CEP41, AFG3L2, AP4S1, ZNF423, HEXA, ZBTB20, DCX, ABCA1, DHODH, ERCC6L2, DDR2, ATP8A2, ACAD9, PTCH2, GALE, SLC35A3, C4A, NDRG1, IMPDH1, SNIP1, DHFR, IGHMBP2, MT-TS2,
SPTLC1, SLC25A1, GPHN, MAP2K2, UPB1, DNMT3B, PABPN1, GBE1, XDH, PRKRA, GYG1, PDE8B, ERCC6, LHX3, CHL1, ARVCF, HS6ST1, PEX14, HADH, MEGF10, BMP2, NDUFA1, MYH7, TMEM138, SMPD1,
OPA3, ADAMTS2, PNKD, CPS1, GLDC, PSAP, CTNNB1, ACY1, SPART, SATB2, TPM3, VPS33B, MOCS2, NDUFAF6, DUOX2, TUBB3, APC, KRAS, GLB1, STIM1, MT-TK, VTI1A, LRP5, DARS2, TUFM,
TMEM67, HMGA2, SH3PXD2B, SPR, HYCC1, ALS2, HIRA, PIGL, POLR3A, NBAS, GNPAT, SLC2A10, BAZ1B, PHYH, GTF2IRD1, SMS, COASY, CRB1, SLC25A20, SLC52A3, KIF1A, TRIM2, SPTBN2, PTEN, TPM2,
PGAP1, PITX1, CYP7B1, CLCNKB, FMR1, SEMA3A, SMARCA4, ATPAF2, COL4A1, ACTB, CCBE1, CYB5R3, NPC1, MTAP, STAMBP, AUH, SLC16A1, SEPSECS, PCBD1, SOX10, PYCR1, NDUFS7, EDNRB, RBM8A, SETX,
BMP1, ACSL4, RIT1, TMCO1, IFIH1, ATP6V0A2, BCR, ANO5, INF2, MYF6, GSC, ARID1B, TMEM231, ANOS1, FLNA, FA2H, APTX, CHRNA7, TG, GARS1, ZEB2, WDR81, PDE11A, ENO3, MRPS16,
AIFM1, PTPN11, FBN1, MT-CO3, SCN4A, MAMLD1, AGK, NDUFB3, PLIN1, PTH, GRIA3, NF2, NAGA, SDHAF1, ST3GAL3, FUCA1, FBN2, PMP22, CNTNAP1, VCP, FBXO7, BDNF, TSEN54, FOXE1, HES7,
PNPO, PC, DECR1, PSAT1, NLRP3, SIX5, GDF6, GJA1, EYA1, CRYAB, COX15, CCN2, SLC3A1, KBTBD13, ARL13B, SURF1, TBC1D7, COLEC11, NFU1, TSHR, TNFSF11, COMT, GBA2, STAT4, PPARG,
GBA1, KISS1R, MARS2, PROK2, AKT1, ALAD, RD3, SPTAN1, MT-ND6, STXBP1, ETHE1, BMPER, MCCC1, CRX, C9orf72, AMMECR1, EMD, SLC9A6, SOST, PTCH1, TAF2, CRBN, HSPB1, GDNF, RBM20,
LIFR, DLL3, TGM1, PIGA, ASPA, MMAA, ADCY6, BOLA3, MT-ND1, FTL, ITGB4, CLP1, TMEM237, SPG11, ZDHHC15, IKBKG, WWOX, KCNJ10, MT-CO1, PHKA1, TRHR, MLC1, TSC1, PHKG2, COL17A1,
ATXN3, BCS1L, NR4A2, RTTN, EARS2, GCSH, PQBP1, NDUFA2, CC2D2A, LPIN1, FTO, PREPL, XYLT1, COL1A1, SIX3, CAMTA1, CSRP3, KCNE5, GOSR2, PFN1, SLC29A3, SARS2, CTNS, ALG11, GSS,
GATA3, SLC17A5, PRKACA, FBP1, ATP10A, NEXN, TGFB1, AIMP1, ELN, FAM111A, MATR3, AARS2, MYO5A, HACD1, PSTPIP1, ORC4, CHMP1A, PHKB, PEX13, MFN2, TRPM6, SLC26A4, CLCNKA, HESX1, MTTP,
TLR4, DKC1, ALX3, CD59, SLC25A12, ATXN1, FGFR3, ABCC9, ADSL, SHH, MLH1, GLRA1, PIK3R5, TGFBR2, EIF2B5, WFS1, DHCR24, LAMA2, PEX6, RNU4ATAC, ACADS, TUBA8, HCRT, KRT14, ALG12,
D2HGDH, ORAI1, CC2D1A, MCCC2, HSPB3, SEMA5A, ACAD8, TCF4, GAA, BUB3, WDR45, POMT1, DNAJC19, CHRNA1, PGK1, CACNA1D, IDH2, TNNI2, ANO3, NECAP1, MVK, MKS1, CCT5, NDUFV2, EXOSC3,
LIAS, ADA2, LRPPRC, EMG1, TRPS1, HLA-DRB1, AMT, L1CAM, RAD21, SLC12A6, LITAF, SUMF1, STRA6, ABCC8, CLIC2, SPG7, LFNG, MSH2, NDUFS6, AGRN, TFG, RMRP, SLC33A1, PEX16, NALCN,
ATXN8, ARHGAP31, TNNT2, KCNQ1OT1, TRIM32, SYNE1, PDHB, MMUT, ATP7A, TRIM37, TPO, DHCR7, L2HGDH, NKX2-5, XPA, GNAS, FKBP14, SMOC1, COL1A2, ALDH3A2, ZNF365, ADK, ALDH5A1, OPTN, LAMP2,
ANKH, B4GALT7, TP63, DMD, GP1BB, NDUFAF2, HDAC8, SLC67A1, DMPK, PAX3, RBM28, ABHD12, ANTXR2, OCRL, HSPB8, CDH3, PSEN1, NEU1, NDUFAF1, CCR6, FAM20C, HDAC4, TCAP, MED17, SCNN1G,
FASTKD2, SPTLC2, MT-ATP8, RAB3GAP1, RPS6KA3, AP1S2, COG5, NFIX, SMARCE1, PMM2, SMCHD1, ABAT, GUCY2D, ACP2, CTDP1, DNAJB2, GCH1, GPC4, CLIP2, COG8, CP, XK, RDH12, GORAB, TMPO,
SLC6A8, PRPS1, MOGS, RPGRIP1L, GJB1, GFPT1, KCNJ13, GDF5, DUSP6, ZFYVE27, DSG2, FLVCR1, KIF1B, PPT1, SALL4, ZC4H2, UBR1, DPM3, DPYD, ARID1A, KCNQ2, LEMD3, NDUFS4, CYP27B1, FHL1,
ATP2A1, VPS13A, SCP2, ATR, RNASEH2B, POR, VAPB, SLC26A2, LMNB1, DRD5, RNASEH2A, SLC30A10, STUB1, CCDC22, KCNT1, PAH, KCNK9, MGAT2, TYROBP, SLC46A1, TPK1, CNBP, MT-CO2, MT-TL1, SNX10,
NPHP1, DSE, HPD, FOXC2, RTEL1, TRAF3IP2, AARS1, POLA1, DDHD1, LDB3, ARSB, FLII, CDC6, WDR62, IQCB1, CHST3, PAX1, PAFAH1B1, RTN2, DNMT1, FOXRED1, IL23R, NOD2, MTM1, SUCLA2,
COA5, DNASE1L3, CHST14, COL11A2, POMGNT2, AIPL1, TNNI3, FUS, KIF5A, ACADVL, KCNQ3, CRLF1, CHRNG, CTSH, MT-ND5, HINT1, NDE1, SRCAP, GALC, UPF3B, PANK2, PDHA1, IYD, PIGV, PRKAR1A,
POLG, ERCC2, INPP5E, H19, PEX12, ELP1, NDUFA11, SEPTIN9, HTRA1, RYR1, DAG1, THAP1, ECEL1, PAX7, SLC25A3, LMBR1, SLC25A15, GMPPB, KIFBP, SCN5A, HADHB, RBPJ, AGPAT2, POMGNT1, TNXB,
ROGDI, MPI, GYS1, SKI, SAMHD1, RPL11, ECE1, DNAJB6, EXT1, RAB23, CTLA4, NELFA, G6PC1, DLD, MEFV, MLX, TFAP2A, GSN, SLC5A7, CYP27A1, COX6B1, FGD1, HOXD13, CFL2, DRD2,
TUBGCP6, SCN11A, MGME1, CANT1, CCN6, IL12B, NOG, NDUFAF5, TCTN2, DPAGT1, MAPK1, TYMP, DGUOK, BIN1, MEOX1, KIF7, TTC19, PEX2, ROR2, IL12RB2, GK, EZH2, PORCN, PEX10, MYPN,
MPV17, CLCF1, UROS, MPLKIP, PIK3R2, ETFB, LRAT, PROP1, EIF2B2, GLA, KCNJ2, TSFM, LYST, FLRT3, CDKL5, TUBB4A, HLA-B, HBB, GATM, GAD1, TINF2, TGFB3, SALL1, CD96, TPM1,
ACTG2, AP5Z1, SIX1, MT-TE, YWHAE, GFM1, PTDSS1, NF1, TBL2, DUOXA2, LPIN2, TBX1, SLC12A3, COX20, LBR, CHRNE, GLI3, HK1, SLC22A5, PROKR2, TARDBP, TUBA1A, UBE3A, NDUFA9, TNFRSF1A,
ADAR, SHOX, RXYLT1, TIMM8A, CREBBP, ABCB7, PRTN3, HBA1, FAM111B, RARS2, LAMA3, DYM, RAPSN, MRE11, ADCY5, CHD7, MAFB, WAS, CACNA1S, HLCS, TCN2, BSND, COL11A1, MSH6, MPZ,
CHRNB1, STRADA, CAV1, LDHA, CDKN1C, TBX15, MTHFR, BPNT2, REEP2, RAB18, ATM, TWNK, MUSK, ACTA1, TCIRG1, ANK3, GNA11, ALG13, DNA2, CHCHD10, TMEM216, MT-TQ, DST, UFD1, TREX1,
PRX, PLCB1, KCNAB2, EHMT1, CACNA1A, B4GALNT1, NDUFAF4, FGF8, APOA1, ZNF469, DUX4, BCOR, PNPLA2, COL12A1, ITCH, CTNND2, KIF2A, HLA-DQB1, FIG4, CRKL, MTRR, ACADM, MYH3, MPST, CLCN1,
IBA57, INPPL1, PIK3R1, COG1, HMBS, ALG6, THRA, VCL, DARS1, PEX3, CHAT, POMK, HNRNPDL, ALG3, KCNJ1, TDP1, FLNC, MMADHC, GNS, COG6, ACTN2, RPE65, ZNF592, FGF17, SGCG,
PNPT1, FLVCR2, MTMR2, SLC5A5, KCNC3, NDUFAF3, COQ2, AP4B1, PLN, GCLC, GPC3, ATXN2, PUS1, SLC39A13, PDGFRB, KRT1, PMS2, PNKP, PEX1, SLC2A1, MMAB, VPS37A, COL9A3, MMP2, MESP2,
SCNN1B, NTNG1, COL2A1, EPG5, MBTPS2, RAD50, COLQ, WDR11, RARB, PTS, GFAP, GCK, LMX1B, STING1, RPGRIP1, BUB1B, ATIC, MT-TH, CYP2R1, ARMC5, CUL7, ALG9, SERPINH1, SDHA, MSTN,
SMAD4, KRIT1, IL17RD, LAMA4, SLC25A22, QDPR, GAN, BTD, SIGMAR1, HSPD1, SLC34A1, GPI, GNE, SPATA7, KCNJ11, ARG1, ALDH7A1, ETFDH, TNNT3, PTPN22, MT-TP, MT-TF, ALDH18A1, CA8, MYH8,
ATRX, GNAL, ATCAY, SCN9A, SPINK5, DPM1, POLG2, WNT5A, SOX2, IDUA, SGCA, DBT, CAMKMT, MCOLN1, ASAH1, NSMF, PSMB8, SIM1, TK2, SELENON, UBE3B, ITGA6, PHF6, NDUFA10, GLUL,
DNM2, PGM1, SLC52A2, CUL4B, FBXO38, WASHC5, KANK1, NDUFB9, FUZ, LETM1, SNAI2, ACOX1, LYRM4, SLC6A3, TIA1, TAFAZZIN, TCTN3, PNP, FOS, NKX2-1, SUCLG1, KDM6A, TGFBR1, MYBPC3, C19orf12,
BRAF, FKBP10, ERCC5, KARS1, DPM2, LYRM7, SYNGAP1, TECPR2, TBX5, RRM2B, EIF2B1, BSCL2, AASS, PDGFRA, RMND1, HLA-DPB1, BCKDHB, NIPBL, FKTN, RBCK1, FGD4, PLOD3, AP4M1, F10, EIF2B3,
MED25, GCDH, PRG4, NPC2, ATP13A2, SLC6A19, DDC, TMEM70, OCA2, PFKM, PEX5, NRAS, FGF23, ABCD3, SLC25A4, TTR, CHRND, RPIA, SEMA3E, UCHL1, PRODH, DES, PEX19, GABRD, IL10,
ATXN7, RAI1, MBD5, DCAF8, FEZF1, BRWD3, CEP290, SACS, BUB1, UQCC2, SC5D, ATP2B3, MYL2, ERCC8, BMP4, FERMT1, ACACA, EMX2, AHI1, GMPPA, GJB2, FGFR2, B3GALT6, RSPH4A, EFNB1,
MRPS22, HTT, SMN1, NAA10, SGCD, OGDH, SIL1, BMS1, HOXB1, NDUFS8, PEX7, LMNA, NOTCH1, IDS, HADHA, RB1, MAGEL2, TRAPPC11, RFT1, TBX2, TOR1A, KRT5, NT5C2, SOX9, CEP57,
RAB7A, KCNA1, CLCN7, GNPTAB, TRDN, DDHD2, COL6A1, SLC25A19, FAT4, WNT7A, CYFIP1, HEPACAM, CAVIN1, PLEC, ANG, COG7, GFER, SERAC1, CASR, SOX11, LIMK1, B3GALNT2, HEXB, POLD1, TULP1,
TNNT1, TNPO3, AMPD2, PRDM5, GJC2, KIF22, GM2A, ALPL, REEP1, PRDM16, PDHX, LRP4, SOS1, COL3A1, ATL1, SPAST, B3GNT1, TERT, COL6A2, PLOD1, SLC6A5, LAMC2, RSPH9, AAAS, CHMP2B,
DYNC1H1, EDN3, GLYCTK, LHX4, PPP1R3A, AP4E1, DIS3L2, MTO1, SYNE2, SETBP1, TRPV3, MANBA, PTH1R, PCNA, RAF1, MT-ND4, HSPG2, CISD2, PDE6D, SIX6, MYBPC1, OPHN1, SPRY4, OCLN, ORC1,
DCTN1, GCM2, GUSB, GTF2H5, LMNB2, INSR, SCO2, KAT6B, NEB, BCKDHA, LCA5, SGCB, SLC2A3, HRAS, VANGL1, ZDHHC9, TCTN1, MAP2K1, OPA1, FOXG1, FRG1, TTPA, NUP62, SUOX, CLDN16,
FBXL4, MOCS1, MTRFR, ARHGEF9, CPOX, SLC34A3, TMEM165, NLRP12, RFC2, COL7A1, PCCA, DOLK, CDT1, SH3TC2, MAN2B1, COL5A2, SMARCB1, EXT2, EOGT, PPM1B, CPT1A, ACTC1, MOG, PNPLA6, SFXN4,
VAMP1, BAG3, NEFL, RET, PPP2R2B, STAC3, FKRP, KIF5C, ST3GAL5, TMEM43, SMC1A, COX10, GATA1, DOCK6, FOXO1, SLC7A7, KIF11, MEGF8, FGFR1, TBC1D24, MMACHC, RIN2, GATAD1, AMPD1, AMACR,
DICER1, MPDU1, YARS1, TNNC1, COL6A3, SH2B1, AR, PIEZO2, LRSAM1, TACO1, MLYCD, TGM6, TNFSF4, PRKCG, NDUFA12, TBX3, NOTCH3, MYH6, WNK1, MYH2, GLE1, RAB3GAP2, PIP5K1C, NDUFS3, SMC3,
HSD17B10, TRH, MIPOL1, MEF2C, NEXMIF, PEX11B, MTPAP, KIF1C, NMNAT1, DMGDH, CSF1R, TRPV4, ABHD5, PAX6, TPI1, CYP2U1, NUBPL, COQ8A, ITGA7, VIPAS39, WRN, ERF, ZMPSTE24, TACR3, LMBRD1,
CPT2, ERBB3, ITM2B, HSD17B4, SMAD3, CEP126, UBA1, RAB27A, KLHL41, POMT2, NIPA1, CAPN3, EIF2AK3, WASHC4, SRD5A3, SUFU, PRF1, ARSA, FHL2, KMT2D, GDAP1, RETREG1, COG4, SCARF2, THRB,
F7, VRK1, TP53, SHANK3, TUBG1, KDM5C, ELOVL4, PYGM, DOK7, LAMB3, PET100, ORC6, OFD1, VPS53, PLEKHG5, ETFA, ZFYVE26, VLDLR, NDUFS2, ABCD1, RNF216, ADAMTSL2, FH, LARGE1, RNASET2,
TREM2, CTSD, PGAM2, COX14, TXNRD2, NDUFV1, COL4A2, HOXA13, ASXL1, LTC4S, SLC16A2, NSD2, HPRT1, SPG21, TNFRSF11B, CTC1, SLC12A1, NR0B1, EGR2, OAT, PHOX2B, TSHB, SBF2, PLP1, RASA1,
MT-TS1, NDN, ATP6AP2, NBN, ARNT2, SLC35C1, COL5A1, ZNF335, ERCC3, AGL, CPLANE1, CAV3, SLC13A5, SNRPN, MT-TW, SOD1, P2RY11, CSPP1, CASK, NDP, B3GAT3, PIK3CA, SNAP29, CNTN1, CNTN4,
TH, VDR, ATXN8OS, NSUN2, ALG1, MECP2, GTF2I, INS, MAPT, CHKB, AGA, ESCO2, ERLIN2, HBA2, PRRT2, IRF5, B9D1, PLA2G6, DYSF, KIT, AIP, PSEN2, TARS2, ACADSB, NSD1,
SCN2A, A2ML1, PEX26, HIBCH, NDUFS1, JAM3

Set: abnormality of the musculature
Abnormality originating in one or more muscles, i.e., of the set of muscles of body. (Human Phenotype Ontology, HP_0003011)
Link: http://compbio.charite.de/hpoweb/showterm?id=HP:0003011
